# ZNF33B (zinc finger protein 33B)

Organism: Homo sapiens
Source: ChEA3 tissue library, lymphatic
Content: genes co-expressed with the factor in samples of this tissue

Co-expressed genes (300):
ZNF879, TBCK, IFT88, DPP8, SPIN3, IREB2, ZNF606, ZNF92, PSEN1, ZNF681, ZNF350, RGR, DDX6, AKAP9, ZNF24, NPAP1, ATP5MGL, ZNF501, THAP5, RP11-111M22.2, SDAD1, CEP135, SUCLG2P4, GUF1, GPATCH2,
ZNF430, USP46, ZBTB6, NDRG3, PGBD2, RP3-468K18.6, ZNF573, ZNF616, SIKE1, ZNF284, VEZF1, ZNF100, ZNF33A, CDC14A, ZNF543, ZNF562, ZNF85, CMTR2, CCT6B, TCEANC, ZNF121, GPALPP1, RP5-1198O20.5, THAP6, ZNF292,
TDRD12, TM4SF20, SBNO1, TMPPE, FRG1FP, ZNF808, CCT6A2P, SYNRG, BICRAL, PCDHA5, CRBN, CCDC62, BCAS2P2, UBR1, STK31, KAT7, APC, ZNF721, RP1-37M3.8, RNF223, GPR83, ZKSCAN5, RP11-597D13.7, CTD-2262B20.1, PATE2,
RAB3IP, ZNF815P, KLHL28, USP9YP3, ADAM1B, ZNF678, LGSN, SEC22A, ZNF141, AC074141.3, TRAPPC11, CWF19L2, RPL7L1P10, KCNV1, ZFP3, TMEM232, ACSBG1, C1GALT1, ZNF484, RP11-807C20.2, RP11-687F6.4, HMGB1P14, TAMM41, ZNF445, ATAD2B,
C11orf65, PARP11, MORC3, ZNF416, TTC17, SRBD1, ZG16, NFYA, SLTM, LRRTM4, IGFL2, ZNF737, SLC24A2, MAML2, CCDC127, ZNF180, TLK1, HOOK3, HELZ, ICE2, UBE3D, TCEANC2, GPR25, TP53BP1, TRMO,
LMX1B, SLC3A1, FNBP1P1, CTD-2349B8.1, TBK1, ZNF568, ZNF582, UTP25, CCDC83, HYKK, OR7E128P, ASB14, MED23, RP11-454F8.2, ASB8, ZNF880, ZFP28, KCTD18, ZNF674, ZNF726, ZIK1, ZSCAN16, MAGEA10, ZMYM1, ITFG2,
ZNF527, RPS15AP10, ANKRD46, WHAMMP2, ZNF81, ZNF285, VMA21, AC063976.7, AGGF1P8, CRLF3, PAPOLG, GSTT4, PCDHB1, RP11-526D8.11, BCLAF1, ZNF776, THAP12P9, RPS20P15, CCDC160, DNAJC16, RAB2B, ZNF227, ZNF148, RP5-1000K24.2, RP11-849H4.2,
SHPRH, AMD1P4, HYAL4, ZNF724, THUMPD1, ANKRD12, HEATR6, WFDC11, SLC14A2, RP11-406H23.5, RP11-438J1.1, SLC5A5, SEC14L3, IL23A, PTPN4, AC008072.1, BBIP1, BTBD8, EBLN2, CTDSPL2, ZMYM6, FAM181B, HEATR5B, SLC18A1, CLDN20,
DTD2, OFCC1, FAM221B, PRSS40A, KMT2E, NEMF, RRP8, RP11-167N24.3, ZNF652, OPRM1, HTN3, MAPK8, HSF5, CCDC66, ASLP1, RP11-123C21.2, SLC60A1, ANKRD45, TMEM184C, FOXL2NB, CCDC7, NBR2, OR7E94P, AP1S3, NAA16,
SAMTOR, POLR3B, EXOC8, ECT2L, AGBL4, KRT8P46, NECAP1, DSTNP1, SUPT3H, GLIPR1L2, KRABD5, UBA6, GIN1, RP11-383F6.1, ZNF613, SPATA17, RAB33B, AP003068.18, ZNF79, NUCLEOLINP1, DPPA3, NPAT, ZNF175, DHRS4L1, RP11-220I1.4,
RP11-545M17.2, RAX2, GPBP1L1, ZNF75D, USP37, SRSF12, EPPIN, RHOT1, WDR48, AQR, RP11-30L15.4, ZNF890P, CTC-359D24.3, RP11-99A14.1, TMEM105, ZNF790, ZNF485, ZNF320, RP11-114G11.3, ZNF365, AC005752.10, ZNF546, CTD-3006G17.2, RP11-3K24.3, RP11-483G21.3,
RPL32P3, RP11-402J7.2, PSMD10P1, CENPC, TRIP11, NEK1, RSBN1, ZNF738, PPM1D, FAM151B, USF3, SUN3, LDHAL6A, BLTP1, BRD10, METTL14, B3GAT2, HNRNPA1P3, EIF4A2P2, ZNF620, ANKRD62, TRDMT1, SRFBP1, RPL7AP10, SIAH3
